Disease: acute biphenotypic leukemia
Species: Rattus norvegicus
Database: Rat Genome Database disease ontology annotations
Description: An acute leukemia that is characterized by the occurrence of more than one type of leukemia at the same time resulting from either the occurrence of blasts which coexpress myeloid and T or B lineage antigens or concurrent B and T lineage antigens.
Identifier: DOID:9953
Synonyms: acute B and T cell leukemia; acute biphenotypic leukemias; acute lymphocytic leukemia, B and T cell; B and T cell acute lymphoblastic leukemia; B- and T-cell mixed leukemia; Hybrid Acute Leukemia
Parent terms: is a T-cell non-Hodgkin lymphoma; is a acute leukemia
Evidence codes: ISO sequence orthology

Genes annotated directly (2):
- Rnf20 (ring finger protein 20): disease progression, ISO PMID:23412334
- Dot1l (DOT1 like histone lysine methyltransferase): treatment, ISO PMID:23801631
